GO term: retrograde transport, vesicle recycling within Golgi
Species: Aspergillus nidulans FGSC A4
Database: Gene Ontology annotations
Description: The retrograde movement of substances within the Golgi, mediated by COP I vesicles. Cis-Golgi vesicles are constantly moving forward through the Golgi stack by cisternal progression, eventually becoming trans-Golgi vesicles. They then selectively transport membrane and luminal proteins from the trans- to the medial-Golgi while leaving others behind in the trans-Golgi cisternae; similarly, they selectively move proteins from the medial- to the cis-Golgi.
Identifier: GO:0000301
Synonyms: retrograde (vesicle recycling within Golgi) transport
Parent terms: is a intra-Golgi vesicle-mediated transport
Aspect: biological process
Evidence codes: IBA biological aspect of ancestor

Genes annotated directly: involved in, IBA (4):
- ANIA_04886 (Golgi transport complex subunit COG3)
- ANIA_07462 (Golgi transport complex subunit COG4)
- cog6 (Golgi transport complex subunit COG6)
- dop1
